# O-acyl-L-carnitine transmembrane transporter activity

Organism: Homo sapiens
Source: Gene Ontology annotations
Aspect: molecular function
Evidence codes: IBA biological aspect of ancestor; IDA direct assay; ISS sequence or structural similarity

Enables the transfer of O-acyl-L-carnitine from one side of a membrane to the other. O-acyl-L-carnitine is the condensation product of a carboxylic acid and carnitine and is the transport form for a fatty acid crossing the mitochondrial membrane.

Genes annotated directly (1):
- SLC25A20 (solute carrier family 25 member 20): enables, ISS; IBA

Shown not to apply (1):
- SLC25A29 (solute carrier family 25 member 29): enables, IDA PMID:24652292

Identifier: GO:0015227
Parent terms: is a quaternary ammonium group transmembrane transporter activity
Child terms with annotated genes: carnitine:O-acyl-L-carnitine antiporter activity (1)
